Gene set: Paraflocculus, molecular layer
Species: Mus musculus (genes given as human orthologs)
Database: Harmonizome dataset Allen Brain Atlas Adult Mouse Brain Tissue Gene Expression Profiles
Set type: tissue
Association: gene-tissue associations by differential expression of gene across tissues
Measurement: gene expression by in situ hybridization

High expression (1644):
MS4A13, CTRB2, SYVN1, ZAN, TARM1, ARL11, GFM2, LMNB2, CYP4A22, MED12, BORA, CYP20A1, FUT1, PRX, FSD2, NUMBL, SERTAD2, RAB19, USP24, MORC2, CTNNA2, LRRC32, ZCCHC4, LOC390937, DMC1,
MNAT1, UBR7, TCF20, ASAH2, SEC14L2, TMEM205, FUNDC2, SSH2, ARAP3, UCMA, SOX30, SP7, ISY1-RAB43, MFSD11, ECM2, ZC3H4, ZNF488, MARCHF4, WRAP53, ETV4, SH2D1B, GPR33, PCDHGA5, PPP1R15B, COX11,
CREB3L4, ZNHIT6, HOXC13, MYADM, FAM167A, GPR142, CPPED1, PCCB, FANCG, TGIF2, ADGRF2P, HEY1, OLR1, FNDC10, ESRP1, CCDC33, SCNN1A, ZNF560, RCVRN, TERT, STK10, DRC5, NPPC, SUCNR1, KIF13B,
GPBAR1, CTBP2, DELE1, CMKLR1, TKT, NFE2, TAS2R14, MINDY2, TRMO, ANKRD52, TATDN2, ZFP82, LYPLA2, GSTM2, BOLA3, TEX13A, ZNF717, APEX2, PIWIL1, POU5F1, ST8SIA6, GCM2, PEX10, LMX1A, EXOC7,
TBL1X, PITPNM3, MZB1, PROSER1, IBTK, ERMARD, TMEM234, KCNK10, DDX31, TRIM3, SUSD6, ALG3, ZC3H12A, PES1, PLA2G4D, CBFA2T3, PCDHGA4, FOXA2, ZHX3, AMBRA1, CELSR1, XCR1, CSE1L, RSPH6A, OSBP,
DZIP3, TMEM100, GIMAP4, FKRP, TUSC2, MAST2, NABP2, ANKRD40, NCKAP5, RBFA, DGKK, INPP5B, MYOG, HOXC5, TBX10, PLA2G5, TEK, C19orf67, WARS1, ADAMTSL1, CD37, SOX14, SYNPO, IGLON5, POMC,
PCDHGB4, ZC3H12B, ZMAT2, MPP7, KLHL3, FOXD3, RBPJ, ZNF169, ZIC2, MITD1, PSEN2, LHFPL1, SLC9A5, FOSL1, ANKRD42, GID8, BDKRB1, ARHGAP33, GMIP, SOS2, RAB4A, AOAH, GAMT, CYP2C8, PIGV,
CDCA5, CDC42EP1, A4GNT, PIK3R3, FOXP3, FAM117A, ADAMTS12, SOWAHB, SLC35D4, SPRY4, GOPC, LARP6, CHST4, SPC24, DENND10, PAG1, PDX1, HEG1, HEYL, LYAR, DTD2, CXCR5, SH3BP1, MUC6, HIC1,
XKR8, SLC25A16, FKBP5, XKR5, CNPY1, FGF6, RNF25, SMAGP, TMEM39B, IL2RB, ATXN7L1, CD226, SPATA31G1, MEN1, MED10, LIMD1, HOXB9, SLC25A42, SLC12A7, KDM5C, ZNF219, STOM, LNX2, NHS, ZNF593,
MTMR9, GFY, CXXC5, SOS1, PPP1R10, RIC1, ZDHHC13, TRPT1, PDE11A, CNTFR, TFAP2D, ZMAT5, DNAJC12, ZNF316, CD6, LMX1B, SPATA21, SIKE1, ATN1, XYLB, MAGEB1, FOXF2, HOXD1, RAPGEF4, FAP,
POU2F1, P2RY13, TMEM230, SAMD4B, PXK, RHOJ, IL22RA1, ENDOV, HPS4, POU2AF2, GOLGA1, ZBTB4, NXPH3, BCL6, CCL3L3, BLK, ABCA8, SSU72, PM20D1, RPA2, TREH, PTPRB, TMEM154, GATA4, APOOL,
KHSRP, ZNF319, LSMEM1, SH2D4B, ITCH, TMEM245, SDCBP2, MYO3B, NFATC4, NKAIN1, KPNB1, CD248, MESP2, STK32B, CEP95, PLAG1, MED22, SPATS2, WDSUB1, CCR5, SAMD8, CPN2, AIFM3, CNIH4, CPAP,
PRSS33, TMC5, AVEN, MSH5, AKT2, PHF8, CCDC70, ROMO1, PRKX, CABP5, PTAFR, ARMCX6, LPAR4, LPAR2, TOR3A, TLR8, AMER3, AGER, ZNF641, RBM20, FBXW8, GPN2, ASXL2, RUBCN, TAS2R40,
RASGRP4, STRC, PYGO2, ETS1, TMA7, PSORS1C2, FGD2, IZUMO1R, EPG5, GCM1, TIGD5, ZNF710, ZNF865, WDR82, SFTPA1, SFXN4, TREML1, TMEM174, CRTC2, SNRK, KY, SULT1C3, UCP2, CCR6, MYOD1,
MEAF6, APAF1, PTCHD1, MPV17L2, SNAI1, MYBL2, ZCCHC8, CRTC1, TTC28, NAGA, PLSCR4, CCDC171, OR51B6, NXNL1, MON1A, TMC7, ALOX5AP, NUMB, TSPAN9, ARMH3, EMC10, LPCAT3, NRTN, ARID4B, MAMDC2,
LCOR, CTF1, CFAP184, ENTPD2, IRF2BP1, ZBTB22, PPM1D, CCDC28B, MAPKAPK2, INSM1, ZNF598, GGN, THAP11, LRRC52, IAPP, BOC, DNASE2B, SPAG1, FOXH1, WSCD2, C1QTNF7, RBM47, ATXN7, TMEM170A, VAX2,
COX6B2, OXGR1, SP6, LOC728763, RPRD1B, MEI1, TNPO3, CPM, CNKSR3, NCOA2, CATSPER1, TAF3, CXCR6, STAT6, PTDSS2, SYNE2, CNOT4, E2F7, ZFP36L1, RASAL3, TAF1C, ALG10, HIPK1, POLR1B, DUSP29,
PSMD10, CCNK, DBX2, SCAMP2, CIPC, FKBP8, BARHL2, ABCA6, ZC3HAV1, ZBTB46, RHBDF1, VPS9D1, PRDM9, PRRG2, RYK, NFE2L3, CGA, ZNF3, COA4, SAXO5, SLC25A17, CDT1, YPEL2, USP35, TAF6,
RAB5B, PRICKLE3, ZMPSTE24, ADISSP, ARK2N, ZNF646, TFB1M, MORC4, TMEM145, FNBP1, ARHGEF5, RBM15B, WIPF1, KIF16B, PRSS22, SF3A1, TRPC7, INSIG2, ICOS, RHBDF2, ZHX2, TEAD1, ATP1B2, MIDN, GALNT11,
PRPF38B, TMEM91, LUM, UBL5, SMIM24, OOEP, GDNF, BCAT2, GALR3, SOX6, SMC6, PROKR1, SHPRH, TNFRSF1A, ACR, KDM7A, SSH1, LCP1, PTGIS, SSC5D, CNNM4, APOA2, PCDHGB6, LRRC2, SNAI2,
CYBB, PYCR1, OPA3, CD151, SETD2, KRT40, EPHB2, CLCA1, LY6G6C, TMEM120A, HOXD3, PWWP2A, GPR15, VPS33A, ARFRP1, UIMC1, SVOPL, INTS1, A1CF, AFG3L2, IL17RD, CHRND, LALBA, TMEM225, AMELY,
FOXO3, BRPF1, PRELP, TACC3, KIF23, ZNF282, AADACL4, SLC36A3, CDKN1B, RNF182, HR, TXNL4B, SNX17, MICAL3, GPR137C, SLC25A44, RUNDC3B, NHERF1, IL16, GAL3ST3, MFAP1, POU3F4, FOXO4, FUT4, CCDC169,
UPF1, POU2AF3, SIK2, LIM2, RTEL1, PCDHGA7, SCN11A, MRPL58, BMAL1, COL4A6, PARP6, TNXB, C15orf61, SPEM2, MPG, PCGF1, GYS1, CD79A, SUZ12, MAF1, LCLAT1, SP2, PTGIR, TMEM37, SPTB,
C1orf116, ZDHHC5, MRPS22, EPB41L1, LGALS9B, MTHFD1L, ETFRF1, CBX6, HECTD4, WWC2, SMTNL2, THAP2, DMRT3, PCBD2, RAB43, PELP1, FAHD1, UTS2R, GP1BA, CDHR5, FMO4, ASTL, DUSP9, ZIC4, SERPINB9,
RIMS1, PRR23A, MEF2B, PAK2, CD68, OAZ3, FAM217A, CD40, TAS1R2, FADS1, DIMT1, SKA1, H2AJ, ZBTB42, PODNL1, PLCH2, RHBDD1, HTR4, FGL2, KRT84, TP53I11, PLCZ1, SAMD7, NAA50, ZNF526,
TIE1, KCTD18, UBE2L3, TRIML1, TCOF1, MYCT1, KLHL41, DLX5, PLEKHG5, ELMOD2, ZDHHC6, PNPLA3, TRIR, SMC1B, STMN2, TSTD1, MTUS1, DGKD, JMJD8, CIB4, LURAP1, POLR2E, CIMIP2B, KIRREL1, CCNI,
CDK5R2, RHOBTB3, SRRT, TPST2, SAXO2, PLPP6, SMARCC2, PTPN9, SPAM1, COL27A1, CILK1, PTPRN2, KCNK18, CPTP, LGR5, MMP25, HSD17B14, TGFBR2, DNM3, RGL3, DIDO1, GABRA6, SKI, METAP1D, PLA2G2F,
RCOR2, ADAM10, ZNF608, UPK2, DYNLRB2, SLC25A30, SDR9C7, SLC26A6, ZSWIM8, LCORL, KLF5, RHOD, RPP25L, SIGMAR1, CBLN3, MREG, LOC100130301, GNA12, TBX3, MARCHF10, ZP1, GUCA1B, SCNN1B, PYGO1, MANBAL,
ARHGEF12, FARP1, AUP1, CPSF7, ELOC, SLC22A8, TSPEAR, C9orf78, CXCR1, ALS2, CEP20, COA5, TMC8, KPNA6, EHD4, TBXT, OR4M1, CITED2, PROP1, CHD7, RADIL, PCDHGC3, EMCN, FBXL21P, BTG1,
DAB2IP, COL9A1, NANP, ASB2, OTOG, B2M, TMEM177, FXYD1, PDP2, C1QTNF9B, ERBB3, HTR5A, IL13, PPP2R1B, ZWILCH, SEPTIN3, SEC61A1, ESS2, RNF43, ZNF280B, SMARCD1, GAPT, PITPNM1, G6PC2, NFIA,
TRMT5, TAS1R1, AARD, MRPS5, MCCC2, ADCK2, ABL1, OFD1, PI16, MAX, VGLL1, CNOT3, WIPI1, RSPO4, NOL11, IFNGR1, ASRGL1, LOC81691, LILRB3, MAPKAPK3, SPHKAP, CABP4, WRN, NCAPD2, STAG1,
SEPTIN2, SEC16A, JPH1, SH3GL1, EFNA1, SLC25A20, TOP3B, MMS19, NPC2, AAAS, MEX3D, PAGR1, CCDC9, C12orf42, CCL2, IP6K2, AXL, DOCK5, CACTIN, CA5B, CCDC63, SRCAP, STRA6, GATA3, MYL1,
BBS7, DPF2, ADGRA2, ISX, RGMA, SLC13A4, IL25, EPC1, FBXO46, ELK3, ATL2, CSNK2B, LYPLA1, DUSP4, PLCB4, ST8SIA2, NFIC, LTF, TCIM, SNX24, JARID2, TAS2R39, SLC25A19, PSPC1, PATL1,
ANXA6, SAPCD2, ERC1, PCDHGA8, ZFP28, TIPE2, PIGF, VANGL2, STAP2, ERLIN2, PRAG1, SLC16A11, GINS4, SHANK3, PRKAG3, SRGAP2, LY6G5C, H2BC10, POLR3E, NPM2, ASIC1, SLC22A25, SLC10A7, PPM1M, ACER2,
TLCD4, H1-0, CD300A, RPS6KB2, ELAVL3, TOGARAM2, SH3RF2, VASN, SHISA2, OR11L1, SLC35B3, PPM1J, ARHGEF19, ORC4, PRAM1, MMP24, CASS4, WDR46, XAB2, ZC3H8, TDRD3, PPFIA1, SOFU1, ILF2, RMND1,
SERPINA5, ATF5, SPATC1, TNK1, OR4D6, HTRA2, ABHD16A, CPN1, MFRP, SLC35D2, JPH4, CDH15, SLC17A5, PIWIL2, DDAH2, THOC2, ADGRF3, GPRC5C, FERRY3, PLA2G2E, USP28, MAN2A2, SPHK2, TRIL, ZC3H6,
CAMKK2, TBXAS1, GATA6, NOBOX, CD28, DUSP5, GNPNAT1, POLD4, RTTN, SYNRG, CFAP298, PER2, LAMB3, PRKAA2, RPS6KA1, EXO5, CDC37, GARIN5B, ACTR5, CEP295NL, KCTD12, CCDC97, GPR20, GRIK2, FASTKD5,
MIDEAS, MEX3A, VARS2, MRPL55, ZFP42, GCKR, CAB39L, CIMAP1D, CIRSR, ESPL1, NOL10, UPK3B, LMAN2L, TSLIG3A, VWA5B1, E2F2, MDK, ZNF428, TTYH3, IGF2BP2, NFIX, GJD4, TBC1D7, PRR15, ACTN4,
ARFGAP1, ITIH5, ENPEP, SOST, TRIM56, DMRT1, PGGT1B, TRIM25, FBXO27, PROK2, RTL4, TTLL3, JMJD6, RBP1, VAMP8, GRXCR2, DPF3, KCNT1, SOX9, JMJD1C, C8orf82, LARP1, SPEM1, TGFB3, G6PC3,
BATF2, SPATA32, FKBP14, CYSLTR1, ACER1, VMAC, CARD19, ARHGAP21, MST1R, SIX2, CRTAP, ARRB1, PLXNB2, GOSR1, NDP, GNG13, MLEC, SCN10A, STX1B, CLPSL2, GARIN2, AUNIP, DMRTC2, RBM8A, BTLA,
HIF3A, NGDN, COMMD7, NREP, MRGPRX3, RASSF2, HAUS8, ELOF1, GCC2, CELF4, PXMP2, TRIM71, PBX2, CA4, NEUROD1, DHTKD1, GIPR, OLFML1, YAE1, PCED1A, CXCL10, TNIP3, MLXIP, POU2F3, RPRD2,
SNAPC4, SKIDA1, ARSB, ANKAR, CABLES1, MTCH2, IL6, GDF2, PLCB3, ROR2, F9, SLC22A6, GRB7, HSF2, PAX9, KLRB1, ETV1, DHX33, SLC2A5, PSCA, C8orf76, ALKBH4, CORO2B, GOLGA7B, PCDHGB7,
GDF9, PIRT, ADPRHL1, TMEM109, SPRYD4, HILPDA, SYNE1, SPTA1, CARD6, LAG3, RHOG, TRPV4, CCR9, KRTAP13-2, DTNA, SLC26A2, CDH1, SLCO4A1, ZMIZ1, HSPB6, PCF11, CIZ1, KRT23, SPATA3, ACY3,
LIN7A, TXNDC9, PNPLA1, FAAP20, RBL2, DHDH, HOXD8, EXPH5, LRRC39, GTF2E2, ADGRG4, KCTD15, KDM8, CLEC16A, CD200R1L, HOXB1, NME3, CCND1, MYBBP1A, TMEM95, SPTBN1, DAO, CFAP206, LRIF1, SNRNP27,
WDR36, ORMDL3, CFLAR, CBLB, ASPH, REX1BD, TMEM44, ZC3H3, TMEM232, PTPN22, BRD2, ARHGAP31, MED16, GRID2, ST3GAL2, ASTN2, UTP18, ZER1, KCTD21, KCNJ9, NRROS, COL11A1, RS1, NR2E3, CCR8,
SHH, IRGM, TSPAN33, PJVK, FGD3, LRRC26, EHMT2, TNFRSF17, DBI, GPR152, HAND1, BCL2L2, FABP2, CRHR1, QRFP, RXRB, SLC1A6, MOB3A, VPS37D, UNC119B, C11orf97, ATOX1, PIM1, HOOK2, PGCKA1,
ERVFRD-1, TM6SF1, ABTB1, EHD2, CCHCR1, PREP, GIGYF2, KNDC1, RINT1, YIPF4, GDF10, TEX261, STK17B, TRMT9B, CCDC106, CKAP2, AGFG2, CHST14, INPP1, DAZ2, HTRA3, ZP3, TNFSF12, MYCL, NBR1,
ZNF474, TFAP2B, HS3ST1, DPAGT1, CENPF, COMMD3-BMI1, TLL1, KLHL30, OR1N2, C5orf52, CHERP, BCAR1, TIMM44, CLRN1, CHN2, CBLN1, CYTL1, MMP14, PHLDB2, MUTYH, GZMH, BID, UGT2B10, MPIG6B, NAPEPLD,
MCRS1, SYNDIG1L, SMG7, OMA1, FAM107A, HSPA12B, ATG4C, EGLN2, KCTD14, PNISR, SNRNP40, SSTR5, PCP2, MYRIP, DCAF12, RBM15, SLC35C1, LSM2, ZDHHC18, PAFAH2, OCLN, ODF2, KLF4, PCDH10, ARHGAP26,
SBSN, MYBPC1, MLLT1, CDC42EP4, RABEP2, CINP, CHAD, PICALM, CCNG2, PRR32, VWDE, LGI4, CCDC59, PPP1R13B, DDX5, MYO10, LHX5, EIF2B4, ELMO3, MAP7D3, ACTR6, ADGRA3, PPP6R2, UBN2, SH3D19,
ATP2A3, SYNDIG1, ASB5, CORIN, KBTBD11, NEIL3, ADGRE1, MRC2, CALHM2, LXN, USP36, MDFIC, PRRG1, MTCL1, PFKFB4, GPR160, RGS3, PTPRR, MRPS23, TAS2R7, GJB2, BHLHA9, ATP4A, SLC5A3, SLC28A1,
B3GNT2, ZNF595, ANKRD26, MTSS1, LGR6, TMT1B, VSIG4, LPXN, ZNF202, TAF4B, NOTCH2, LTB4R, CASQ2, TPK1, PDIA4, TMEM63C, ZNF445, PPARD, FBXO16, GRM4, CD302, RUSC1, IL21R, KRABD3, BOP1,
SNRNP200, SNED1, SPATA13, SMG1, KIT, TAS2R38, CCR3, TTLL5, TBPL1, MFSD2A, ITFG2, FZD4, CLDN8, ANKRD33B, PUM2, A2M, CNRIP1, PRDM16, GRIN2C, SLC20A2, TTR, KCNK4, PHLDB1, CLIC6, FAM107B,
CEP72, FGF14, SYBU, TMCO4, USPL1, PTPRZ1, CTDSP1, MAZ, FHIP1B, ZBTB24, C1QL2, SHPK, UBA7, AQP1, TICAM2, SLC22A4, ABLIM1, CDIN1, SEBOX, RDH11, CLEC11A, CFAP74, XRCC1, GPC6, SIGLEC10,
BRD10, CHRDL1, INTU, TAX1BP3, SLC1A3, KLK8, CDC42BPA, ASGR1, XRCC6, SSTR3, TEX38, PCOLCE2, CALML5, CRTAM, HEPH, LOC100507656, SLC12A5, PLK5, KYNU, RIMS3, UBTD1, MCEE, NEUROD2, PCMTD2, TNMD,
RELN, FAM110D, LUZP2, SGMS2, ANKUB1, ZNF687, GJA5, TXLNB, PLEKHO2, SLC41A3, GPR63, ZRANB1, HBEGF, KCNC1, NRAS, CDC20, GRK2, RNF19B, LHX1, ACSS3, C19orf47, C20orf173, HSPA14, EDF1, IWS1,
TTLL4, PAX1, PAXBP1, L2HGDH, RPGRIP1, SELL, TJP2, HOPX, THEM4, GARIN1B, AGBL5, OPRD1, ARFIP1, FOXR2, CREM, CLN6, CREG1, SMARCD2, HHEX, SMC3, ZC3H18, SLC5A6, ADAM2, ITPRIPL2, MYO9B,
SOD3, SYNPO2L, KCNK13, MAP3K12, ARHGEF17, LAMB2, SRM, ZFP69, ZIC1, RAB39A, NAV2, ARAP1, INPP5E, PSD2, ARHGAP5, EFEMP2, IL24, ISLR, DNAJB11, DNAJC24, PRR29, SLC2A10, GRAP, KL, SLC9A3,
INHA, TMEM108, GPAM, ZNF12, PCSK6, SLC19A1, MIA3, SLC44A3, PHACTR3, XIRP1, C6orf141, BTN1A1, FOXP4, CEP76, CDC42BPB, HERPUD2, C1orf35, ANO9, BTK, HIPK2, NXT2, ACOT2, MEF2D, CDH26, SMOX,
TMT1A, EPN3, KMT2C, WFDC5, NCKAP1L, BAZ1A, IGSF21, RALY, CDHR1, STYK1, NXNL2, CDK16, RBCK1, SDC4, GGH, ROM1, EXOSC3, HGFAC, ARHGEF37, LZIC, BCL9L, PCLAF, ALPL, DYNLT1, IRGC,
IL21, YIPF6, C10orf62, AIF1L, GNAT3, RAB4B, TIMP4, MCPH1, CRYZ, SLC12A4, SLC7A8, KRT28, SRRM4, DAB1, OSGIN1, AMBN, TCF23, MNMIP1, C1orf198, SMIM1, COQ10A, C1orf115, CDKN3, SLC4A4, C1orf21,
GLDC, KIF3B, MAST3, ALDH2, F5, ETV6, OTUD7B, KRT26, TAX1BP1, FAM53A, IL11RA, FCGR1A, NFIL3, SPTLC1, BACC1, TAAR2, RFTN2, TRPC3, LPP, PDE5A, PIK3R6, SAA1, FRS2, TMCC3, POLR3GL,
XKR7, MYOM2, PLXDC1, FAM241B, C6orf136, SRSF2, DIRAS2, NAIF1, SYCE1, OTOA, ABT1, PGM5, SRBD1, WNT3, PAX6, MGAT4A, UNK, TBX4, POLE2, ZNG1A, SLC30A2, C8B, DNAJB13, VPS13B, EHBP1,
GTF3C4, TOB1, PIEZO2, TASP1, IGFBP6, FBXL4, CD177, PURB, STRN3, NIPSNAP3A, ALKBH1, ERLEC1, SLC31A1, LMBR1L, PHC2, FZD1, GARRE1, C8A, SPRY1, PRSS23, RCC1L, NTN4, URM1, GSAP, RCAN1,
GORASP2, ASPN, ALDH1L2, HEY2, RPH3AL, CYP2C18, ELOVL4, GALNT13, WFDC1, TMEM131, FETUB, TMEM121B, MYBPC3, HDAC8, KRT76, LCAT, F10, SFRP4, WASF3, PPCDC, SLC24A5, ARK2C, SLC4A2, EFS, DHRS7,
PPT1, MCM5, UTP6, FLVCR1, VIM, RAMAC, INPP4A, ANGPT2, NAT8B, FOSB, PRPS2, PLTP, C3orf38, MPP3, EFHB, PHF23, ABHD3, FSHR, MFSD2B
